HOXC9 (homeobox C9)
Homo sapiens, ChEA3 tissue library, hematopoietic

Content: genes co-expressed with the factor in samples of this tissue

Co-expressed genes (300):
PDLIM4 HSPB2-C11orf52 CASKIN1 FGF14 TREH CRYAB LUM IGFBP7 HOXD8 MYL9 HPCA ATP5F1AP2 GRIN3B PPIC NNMT ADIRF CTC-260F20.3 CBARP DDTL RP11-468E2.2 KRTAP1-5 C11orf96 DCN EXTL1 FLG
PCSK7 HOXC8 AC007192.4 CTD-2207O23.10 EN1 ARHGEF25 DSTN CCN1 RNASEK-C17orf49 FGF7 FNDC4 RPL17-C18orf32 ATP6V1C2 ZNF280A TUBA3C ZNF3 IRX2-DT TRNP1 CADM1 PHLDA2 EPB41L1 TMEM54 PES1P1 SPARC IGFBP5
CTHRC1 PRRX2 FOXD1 POPDC3 PCGF2 COL1A1 C5orf46 HOXC10 LURAP1L PRSS23 KCNK15 PCDH18 GLIS2 LRRC69 DDR2 RIMS4 ITGA11 AC007064.22 B4GALNT1 C11orf87 NTM LIMS2 CDC42EP5 EXT1 SIX2
DKK1 ANTXR1 HOXC5 THY1 CIMIP2B UNC5B IFITM10 GBX2 GRIP2 SERTAD4 TWIST1 CALD1 MRGPRF SNX7 VENTXP3 RHEB RNASEH1P1 S100A13 SNCG AGBL5 KRTAP1-1 CACNG7 VAX2 MEIOSIN LRRC4B
ANKRD1 NCS1 RPL36A-HNRNPH2 SH2D7 FZD8 ANXA2 ITGB5 EFEMP2 GAL GFY CAVIN3 CATSPERH MXRA7 POLR2L ECI1 TOMM7 EFEMP1 PCDHA11 SULF1 TPM2 AP1S1 MAGEB2 IER5L HEPH CIMIP2A
TBX2 ROR2 NEUROD1 LMOD1 PRICKLE4 CTXN1 LSMEM2 SAMD11 LPAR1 PFN2 PARVA FSTL1 RGS4 CLMP MAGEC1 FTH1 TMEM247 TUSC3 EVA1A TMEM198 MAP1B COPZ2 HOXC4 SDC2 VPS37D
GAGE1 CNNM2 RBP4 CSAG1 CSTB ATAD3C C1R RP11-834C11.12 TAFA5 FOXD3 SNX22 PENK HRCT1 TBX18 MAGEB1 FGF23 SOHLH1 NACAD IL26 FHL2 MOCS1 SIX1 KDELR2 LOX MFAP5
PPP1R3C PAGE5 CDH11 ENAH UBXN11 NKAIN1 CA12 UCHL1 PTMS GBP1P1 DIP2C AC064850.4 FOXS1 AC004556.1 FST THBS2 FAIM2 HOXC11 ADAMTS5 HOXD4 GADD45GIP1 B4GALNT4 NUAK1 CCND1 RAC1P9
IGLV3-4 ELK2AP MYO1B AC004870.5 VCX SYNPO2 RP11-677O4.4 CHAC1 PCOLCE IGLCOR22-2 SNPH TWIST2 FN1 PAGE1 MAPKAPK5P1 PCDHB10 HNRNPABP1 AC009336.19 RANBP1 RTL8C MAGEA3 PDAP1 CTB-60B18.22 PCMTD1P1 MAGEA6
SNX18P14 TEAD1 CNOT7P2 PDGFRB NENF ARHGAP39 DKK3 IGFBP6 HINT3 COLGALT2 DPYSL4 OR4F16 OR4F29 GREM1 INO80B-WBP1 MAFF CT55 RPS27L REEP6 OLFML3 TAF10 KRT34 STC2 SLC4A2 CYB5R3
RHOXF2 GAGE2A TIMP2 SERPINH1 MAGEA9B HSPB8 AC012512.1 FMR1NB RFPL4B CCL26 HOXD9 ACTR3BP3 RP11-702C7.2 KCNK16 OPN1MW3 CTC1 MMP2 NQO1 PABPC5 POSTN BOK MFGE8 COL1A2 ASS1P5 CTD-2134P3.2
BNIP3 MXRA8 PC RBFOX2 RP11-536P16.5 HBZP1 H2AC25 PLXNA1 CYP2G2P PFDN6 INA CCDC74BP1 GPX8 TBX3 FIBIN SHC3 HAND2 GALNT5 PHYHIPL TCEAL7 FSCN3 ABCA3 PRSS12 KCNJ8 SLC26A10P
